phosphoribosyl-AMP cyclohydrolase activity
Candidozyma auris, Gene Ontology annotations

Catalysis of the reaction: 1-(5-phosphonatoribosyl)-5'-AMP + H2O = 1-(5-phosphoribosyl)-5-[(5-phosphoribosylamino)methylideneamino]imidazole-4-carboxamide.

Identifier: GO:0004635
Parent terms: is a cyclohydrolase activity
Aspect: molecular function
Evidence codes: IEA electronic annotation

Genes annotated directly (1):
- CJI97_003537: enables, IEA
